Organism: Rattus norvegicus
Source: Gene Ontology annotations
Aspect: biological process
Evidence codes: IBA biological aspect of ancestor; IEA electronic annotation; ISO sequence orthology; ISS sequence or structural similarity

Genes annotated directly (7):
- Vps13c (vacuolar protein sorting 13 homolog C): involved in, IBA
- Vps13a (vacuolar protein sorting 13 homolog A): involved in, IBA
- Bltp3b: involved in, IEA; ISO
- Esyt1 (extended synaptotagmin 1): involved in, ISS; ISO
- Vps13d (vacuolar protein sorting 13 homolog D): involved in, IBA
- Ttpa (alpha tocopherol transfer protein): involved in, ISS; ISO
- Gltp (glycolipid transfer protein): involved in, IEA; ISS; IBA; ISO

Genes annotated directly: involved in, IEA (27):
- Pitpnc1 (phosphatidylinositol transfer protein, cytoplasmic 1)
- Osbp (oxysterol binding protein)
- Osbpl11 (oxysterol binding protein-like 11)
- Pitpnm1 (phosphatidylinositol transfer protein, membrane-associated 1)
- Osbpl2 (oxysterol binding protein-like 2)
- Cidea (cell death-inducing DFFA-like effector a)
- Pltp (phospholipid transfer protein)
- Pheta1 (PH domain containing endocytic trafficking adaptor 1)
- Osbpl9 (oxysterol binding protein-like 9)
- Scp2 (sterol carrier protein 2)
- Pitpnm2 (phosphatidylinositol transfer protein, membrane-associated 2)
- Cidec (cell death-inducing DFFA-like effector c)
- Osbpl7 (oxysterol binding protein-like 7)
- Atg2b (autophagy related 2B)
- Pitpna (phosphatidylinositol transfer protein, alpha)
- Fabp1 (fatty acid binding protein 1)
- Pdzd8 (PDZ domain containing 8)
- Pheta2 (PH domain containing endocytic trafficking adaptor 2)
- Atg2a (autophagy related 2A)
- Pitpnb (phosphatidylinositol transfer protein, beta)
- Cideb (cell death-inducing DFFA-like effector b)
- Mttp (microsomal triglyceride transfer protein)
- Tnfaip8l3 (TNF alpha induced protein 8 like 3)
- Pitpnm3 (PITPNM family member 3)
- Osbpl10 (oxysterol binding protein-like 10)
- C2cd2l (C2CD2-like)
- Osbpl3 (oxysterol binding protein-like 3)

Genes annotated directly: involved in, IEA; IBA (4):
- Cptp (ceramide-1-phosphate transfer protein)
- ENSRNOG00000064148
- Gltpd2 (glycolipid transfer protein domain containing 2)
- Plekha8 (pleckstrin homology domain containing A8)

Further genes annotated to more specific terms (10):
Rab11fip3, Nme4, Vat1, Triap1, Osbpl5, Stard7, Osbpl6, Prelid3b, Osbpl8, Cert1

GO term: intermembrane lipid transfer
The transport of lipids between membranes in which a lipid molecule is transported through an aqueous phase from the outer leaflet of a donor membrane to the outer leaflet of an acceptor membrane. This process does not require metabolic energy and can be either spontaneous or mediated by lipid transfer proteins (LTPs).
Identifier: GO:0120009
Parent terms: is a lipid transport; is a membrane organization
Child terms with annotated genes: intermembrane phospholipid transfer (9); intermembrane sphingolipid transfer (1)
